# Dendritic cell, Bone marrow, Lung Adenocarcinoma

Organism: Homo sapiens
Source: CellMarker 2.0
Tissue: Bone marrow
Condition: Lung Adenocarcinoma

Marker genes (4):
- CCL17 (C-C motif chemokine ligand 17): experiment (PMID 34659209)
- CD1C (CD1c molecule): experiment (PMID 34659209)
- CLEC9A (C-type lectin domain containing 9A): experiment (PMID 34659209)
- LAMP3 (lysosome associated membrane protein 3): experiment (PMID 34659209)

Cell Ontology: CL:0000451
Papers: Microdissection of the Bulk Transcriptome at Single-Cell Resolution Reveals Clinical Significance and Myeloid Cells Heterogeneity in Lung Adenocarcinoma. Frontiers in immunology 2021 (PMID 34659209)
